# protein K29-linked ubiquitination

Organism: Xenopus tropicalis
Source: Gene Ontology annotations
Aspect: biological process
Evidence codes: ISS sequence or structural similarity

A protein ubiquitination process in which a polymer of ubiquitin, formed by linkages between lysine residues at position 29 of the ubiquitin monomers, is added to a protein. K29-linked ubiquitination targets the substrate protein for degradation.

Genes annotated directly (1):
- rnf126 (ring finger protein 126): acts upstream of or within, ISS

Identifier: GO:0035519
Synonyms: protein K29-linked polyubiquitination
Parent terms: is a protein polyubiquitination
